Pathway: 3-Phosphoglycerate Dehydrogenase Deficiency
Species: Rattus norvegicus
Database: SMPDB, Enrichment Map gene sets
Identifier: SMP0000721
Note: members projected from human orthologs

Genes (21):
- Agxt (alanine--glyoxylate aminotransferase)
- Aldh2 (aldehyde dehydrogenase 2 family member)
- Amt (aminomethyltransferase)
- Cth (cystathionine gamma-lyase)
- Dld (dihydrolipoamide dehydrogenase)
- Dmgdh (dimethylglycine dehydrogenase)
- Gamt (guanidinoacetate N-methyltransferase)
- Gars1 (glycyl-tRNA synthetase 1)
- Gatm (glycine amidinotransferase)
- Gcat (glycine C-acetyltransferase)
- Gnmt (glycine N-methyltransferase)
- Maoa (monoamine oxidase A)
- Phgdh (phosphoglycerate dehydrogenase)
- Psat1 (phosphoserine aminotransferase 1)
- Psph (phosphoserine phosphatase)
- Sardh (sarcosine dehydrogenase)
- Sars1 (seryl-tRNA synthetase 1)
- Sds (serine dehydratase)
- Shmt1 (serine hydroxymethyltransferase 1)
- Shmt2 (serine hydroxymethyltransferase 2)
- Srr (serine racemase)
